Relations of Homo sapiens BMF in curated interaction databases, through Pathway Commons

BMF interacts with APBB2 (IntAct) [PMID 32814053]; AQP1 (IntAct/BioGRID) [PMID 32296183]; BAG3 (BioGRID) [PMID 23824909]; BCL2 (BIND/IntAct/BioGRID/HPRD) [PMID 11546872, 15694340, 16697956, 17289999]; BCL2A1 (BioGRID) [PMID 15694340]; BCL2L1 (BIND/IntAct/BioGRID/HPRD) [PMID 15694340, 15721256, 16260615, 16697956, 25416956, 26871637 and 1 more]; BCL2L10 (IntAct/BioGRID) [PMID 32296183]; BCL2L2 (BIND/IntAct/BioGRID/HPRD) [PMID 11546872, 15694340, 25416956, 32296183]; BCL2L2-PABPN1 (BIND/IntAct/BioGRID/HPRD) [PMID 11546872, 15694340, 25416956, 32296183]; CTAG1A (IntAct/BioGRID) [PMID 32296183]; CTAG1B (IntAct/BioGRID) [PMID 32296183]; CXCL9 (IntAct/BioGRID) [PMID 21988832]; DYNLL1 (IntAct/BioGRID) [PMID 14561217, 31505170, 32296183]; DYNLL2 (IntAct/BioGRID/HPRD) [PMID 11546872, 14561217, 25416956, 31505170]; GPSM3 (IntAct/BioGRID) [PMID 32296183]; GRN (IntAct) [PMID 32814053]; HSPB1 (IntAct) [PMID 32814053]; KIF1B (IntAct) [PMID 32814053]; KLF11 (IntAct) [PMID 32814053]; LCN2 (IntAct/BioGRID) [PMID 32296183]; MAPK8 (BioGRID/HPRD) [PMID 12591950]; MCL1 (BIND/IntAct/BioGRID/HPRD) [PMID 11546872, 15694340, 15721256, 16697956, 32296183]; MGAT5B (BioGRID) [PMID 32296183]; MYO5A (BioGRID) [PMID 11546872]; NNMT (BioGRID) [PMID 21988832].
BMF interacts with PEX26 (IntAct) [PMID 32814053]; RECK (BioGRID) [PMID 32296183]; REL (IntAct/BioGRID) [PMID 25416956]; SEC14L4 (IntAct/BioGRID) [PMID 25416956]; SHC3 (IntAct/BioGRID) [PMID 32296183]; TCF12 (IntAct/BioGRID) [PMID 21988832]; TCF21 (BIND) [PMID 15721256]; TFIP11 (IntAct/BioGRID) [PMID 25416956, 31515488, 32296183]; TRIM54 (BioGRID) [PMID 31391242]; VIRMA (BioGRID) [PMID 29507755]; WFS1 (IntAct) [PMID 32814053]; YTHDF2 (BioGRID) [PMID 33658012].